Disease: Charcot-Marie-Tooth disease type 4B1
Species: Homo sapiens
Database: Rat Genome Database disease ontology annotations
Description: A Charcot-Marie-Tooth disease type 4 that has material basis in mutation in the gene encoding the myotubularin-related protein-2 (MTMR2).
Identifier: DOID:0110191
Synonyms: autosomal recessive Charcot-Marie-Tooth disease with focally folded myelin sheaths type 4B1; Charcot-Marie-Tooth disease, demyelinating, type 4B1; Charcot-Marie-Tooth disease, type 4B; Charcot-Marie-Tooth neuropathy, type 4B1; CMT4B; CMT4B1
Parent terms: is a Charcot-Marie-Tooth disease type 4; is a autosomal recessive disease
Evidence codes: EXP inferred from experiment; IAGP association of genotype and phenotype; ISS sequence or structural similarity

Genes annotated directly (1):
- MTMR2 (myotubularin related protein 2): EXP from CTD; IAGP from ClinVar; IAGP from OMIM; 7 more
